Organism: Mus musculus
Source: MSigDB 2026.2.Mm, Mammalian Phenotype Ontology

Members (29):
Ankrd11 Cav1 Clcn7 Col1a2 Ctsk Enam Esr1 Esr2 Fgr Ifitm5 Klf10 Nlrp3 Notch2 P2ry13 Pcolce Pdia3 Pls3 Ppib Runx3 Siglec15 Socs2 Son Sost Terc Thra
Tnfsf11 Wnt16 Wwox Zfp467

Set: MP_ABNORMAL_COMPACT_BONE_AREA
anomaly in the total amount of cross-sectional area of compact bone tissue
Exact source: MP:0010966
